# TG(18:1(11Z)/18:1(11Z)/18:2(9Z,12Z))

Organism: Homo sapiens
Source: Harmonizome dataset HMDB Metabolites of Enzymes
Set type: metabolite
Association: protein-metabolite associations by manual literature curation
Measurement: association by literature curation

Genes (34):
- APOA1 (apolipoprotein A1)
- APOA4 (apolipoprotein A4)
- APOA5 (apolipoprotein A5)
- APOB (apolipoprotein B)
- APOC3 (apolipoprotein C3)
- APOE (apolipoprotein E)
- CD36 (CD36 molecule (CD36 blood group))
- CEL (carboxyl ester lipase)
- CES1 (carboxylesterase 1)
- CETP (cholesteryl ester transfer protein)
- CPT1A (carnitine palmitoyltransferase 1A)
- CPT1B (carnitine palmitoyltransferase 1B)
- CPT2 (carnitine palmitoyltransferase 2)
- DGAT1 (diacylglycerol O-acyltransferase 1)
- DGAT2 (diacylglycerol O-acyltransferase 2)
- LIPA (lipase A, lysosomal acid type)
- LIPC (lipase C, hepatic type)
- LIPE (lipase E, hormone sensitive type)
- LIPF (lipase F, gastric type)
- LIPG (lipase G, endothelial type)
- LPL (lipoprotein lipase)
- MGLL (monoglyceride lipase)
- MOGAT1 (monoacylglycerol O-acyltransferase 1)
- MOGAT2 (monoacylglycerol O-acyltransferase 2)
- MOGAT3 (monoacylglycerol O-acyltransferase 3)
- MTTP (microsomal triglyceride transfer protein)
- P4HB (prolyl 4-hydroxylase subunit beta)
- PLB1 (phospholipase B1)
- PNLIP (pancreatic lipase)
- PNLIPRP1 (pancreatic lipase related protein 1)
- PNLIPRP2 (pancreatic lipase related protein 2 (gene/pseudogene))
- PNPLA3 (patatin like domain 3, 1-acylglycerol-3-phosphate O-acyltransferase)
- PNPLA4 (patatin like domain 4, phospholipase and triacylglycerol lipase)
- SLC27A1 (solute carrier family 27 member 1)

Link: http://www.hmdb.ca/metabolites/HMDB49267
